Gene list: TRIP11
Species: Homo sapiens
Database: Harmonizome dataset NURSA Protein-Protein Interactions
Description: thyroid hormone receptor interactor 11. This gene was identified based on the interaction of its protein product with thyroid hormone receptor beta. This protein is associated with the Golgi apparatus. The N-terminal region of the protein binds Golgi membranes and the C-terminal region binds the minus ends of microtubules; thus, the protein is thought to play a role in assembly and maintenance of the Golgi ribbon structure around the centrosome. Mutations in this gene cause achondrogenesis type IA.[provided by RefSeq, Mar 2010] (NCBI Entrez Gene Database, 9321)
Link: http://www.ncbi.nlm.nih.gov/gene/9321
Set type: interacting protein
Association: protein-protein associations by co-occurrence of proteins in complexes recovered using IP-MS
Measurement: protein complex by immuno-precipitation followed by mass spectrometry

Genes (2):
- CLINT1 (clathrin interactor 1)
- SHMT1 (serine hydroxymethyltransferase 1)
